regulation of ryanodine-sensitive calcium-release channel activity
Canis lupus familiaris, Gene Ontology annotations

Any process that modulates the activity of a ryanodine-sensitive calcium-release channel. The ryanodine-sensitive calcium-release channel catalyzes the transmembrane transfer of a calcium ion by a channel that opens when a ryanodine class ligand has been bound by the channel complex or one of its constituent parts.

Identifier: GO:0060314
Parent terms: is a regulation of transmembrane transporter activity; is a regulation of release of sequestered calcium ion into cytosol
Aspect: biological process
Evidence codes: IBA biological aspect of ancestor

Genes annotated directly (1):
- SELENON (selenoprotein N): involved in, IBA
